# intermembrane sphingolipid transfer

Organism: Sus scrofa
Source: Gene Ontology annotations
Aspect: biological process
Evidence codes: IEA electronic annotation

The transport of sphingolipids between membranes in which a sphingolipid molecule is transported through an aqueous phase from the outer leaflet of a donor membrane to the outer leaflet of an acceptor membrane. This process does not require metabolic energy and can be either spontaneous or mediated by lipid transfer proteins (LTPs).

Genes annotated directly (1):
- CERT1 (ceramide transporter 1): involved in, IEA

Identifier: GO:0120012
Parent terms: is a nitrogen compound transport; is a intermembrane lipid transfer
